Gene list: BL1017 (INTS5)
Species: Homo sapiens
Database: Harmonizome dataset NURSA Protein Complexes
Set type: protein complex
Association: protein-protein complex associations by identification of protein in complex recovered using IP-MS
Measurement: protein complex by immuno-precipitation followed by mass spectrometry

Genes (130):
ACAA2 CBR3 HSPA1B ACTB TUBA3E GGTLC1 PFKM H4C16 PRKDC EME1 COPZ1 NDRG1 XRCC6 LMNA LARS1 LRPPRC PA2G4 TUBA1B SNRPF PFKP PHGDH YBX1 GAPDH XRCC5 DDX5
TARDBP DCD EEF1B2P3 TUBB RPL8 DHX9 CSNK2A2 HNRNPD POLDIP3 RPS8 SFXN1 RPL27 SND1 RUVBL2 CLIC1 EPRS1 SCN11A EMD HSPA9 CCT4 RPS4X HSPA5 EXOSC9 EEF1A1 PCBP1
LDHA SLC25A5 HNRNPU RBM14 CBR1 CCT5 TUFM RPS3 HNRNPK HSPA1L HDAC1 CUL3 HECTD3 NOP10 RNH1 CLTC SLC3A2 U2AF1 PTBP1 ATP5F1A PKM DDX39A RUVBL1 TARS1 HSPD1
ANXA2 ACLY LTF SLC25A4 HSP90AA1 BLVRA HSPA6 PHB1 NAA16 MCM2 EIF4A2 SLC2A1 TUBB4B PYCR1 CCT3 PSMC6 EEF1A2 ALDOA TOP2A HSPA4 PGD RPL3 KPNB1 HSP90AB1 ASS1
PCBP2 GNB1 MATR3 GSTO1 GAR1 RFC4 ACTC1 SFPQ CCT7 EEF2 PARP1 G6PD CPS1 PHB2 IMMT HSPA4L TOP2B BORCS5 HSPB1 FEN1 ELOC PSMC2 PGK1 CCT8 PCNA
MCM7 BAG6 PSMD2 EIF3D HNRNPL
